Organism: Sus scrofa
Source: miEAA, GO Annotations indirect mature

microRNAs (1):
- ssc-miR-130b-3p

microRNA set: nuclear receptor activity (GO:0004879)
